microRNA set: RP11-334C17.5
Species: Homo sapiens
Database: miEAA, NPInter precursor

microRNAs (6):
hsa-mir-216b, hsa-mir-148b, hsa-mir-98, hsa-mir-32, hsa-mir-148a, hsa-mir-150
